Organism: Xenopus tropicalis
Source: Gene Ontology annotations
Aspect: biological process
Evidence codes: IBA biological aspect of ancestor

Genes annotated directly (2):
- slc13a2 (solute carrier family 13 member 2): involved in, IBA
- slc13a5 (solute carrier family 13 member 5): involved in, IBA

GO term: fumarate transport
The directed movement of fumarate into, out of or within a cell, or between cells, by means of some agent such as a transporter or pore.
Identifier: GO:0015741
Parent terms: is a C4-dicarboxylate transport
